Set: 17982488-TableS2a
Species: Homo sapiens
Database: Harmonizome dataset GeneSigDB Published Gene Signatures
Study: PMID:17982488
Link: http://genesigdb.org/genesigdb/signaturedetail.jsp?signatureId=17982488-TableS2a
Set type: PubMedID
Association: gene-PubMedID associations by PubMedID of publication reporting gene signature
Measurement: association by data aggregation

Genes (31):
- ACTN1 (actinin alpha 1)
- ARF6 (ARF GTPase 6)
- ATF3 (activating transcription factor 3)
- ATP2B4 (ATPase plasma membrane Ca2+ transporting 4)
- BAIAP2 (BAR/IMD domain containing adaptor protein 2)
- BASP1 (brain abundant membrane attached signal protein 1)
- BHLHE40 (basic helix-loop-helix family member e40)
- BTG1 (BTG anti-proliferation factor 1)
- CELF1 (CUGBP Elav-like family member 1)
- DDX17 (DEAD-box helicase 17)
- DNAJB6 (DnaJ heat shock protein family (Hsp40) member B6)
- EIF1 (eukaryotic translation initiation factor 1)
- ETF1 (eukaryotic translation termination factor 1)
- GNB1 (G protein subunit beta 1)
- HBD (hemoglobin subunit delta)
- HNRNPA3 (heterogeneous nuclear ribonucleoprotein A3)
- IFNGR2 (interferon gamma receptor 2)
- KLF9 (KLF transcription factor 9)
- MAEA (macrophage erythroblast attacher, E3 ubiquitin ligase)
- MORF4L2 (mortality factor 4 like 2)
- MT1B (metallothionein 1B)
- NFKB2 (nuclear factor kappa B subunit 2)
- PLS3 (plastin 3)
- PREP (prolyl endopeptidase)
- RELA (RELA proto-oncogene, NF-kB subunit)
- RELB (RELB proto-oncogene, NF-kB subunit)
- SLC7A5 (solute carrier family 7 member 5)
- TNK2 (tyrosine kinase non receptor 2)
- TRAF1 (TNF receptor associated factor 1)
- TRIOBP (TRIO and F-actin binding protein)
- YWHAQ (tyrosine 3-monooxygenase/tryptophan 5-monooxygenase activation protein theta)
